Organism: Mus musculus
Source: Gene Ontology annotations
Aspect: cellular component
Evidence codes: IBA biological aspect of ancestor; IEA electronic annotation; ISO sequence orthology

Genes annotated directly (3):
- Ctps1 (cytidine 5'-triphosphate synthase 1): is active in, IBA | located in, IEA; ISO
- Tnk2 (tyrosine kinase, non-receptor, 2): located in, ISO
- Ctps2 (cytidine 5'-triphosphate synthase 2): is active in, IBA | located in, IEA; ISO

GO term: cytoophidium
A filamentous, membrane-less subcellular structure composed primarily of polymerized metabolic enzymes, most notably cytidine triphosphate synthase (CTPS). Cytoophidia are evolutionarily conserved structures found across archaea, bacteria, and eukaryotes.
Identifier: GO:0097268
Parent terms: is a supramolecular fiber
